Cell type: Orgs, Vascularized and functional brain organoid
Species: Homo sapiens
Database: singleCellBase
Papers: Vascularized Human cortical organoids (vOrganoids) model cortical development in vivo
Tissue: Vascularized and functional brain organoid

Markers, PMID 32401820 (2):
- FAM107A (family with sequence similarity 107 member A)
- RRBP1 (ribosome binding protein 1)
